microRNA set: manganese ion transmembrane transporter activity (GO:0005384)
Species: Homo sapiens
Database: miEAA, GO Annotations indirect mature

microRNAs (172):
hsa-let-7a-5p, hsa-let-7b-5p, hsa-let-7c-5p, hsa-let-7d-5p, hsa-let-7e-5p, hsa-let-7f-5p, hsa-let-7g-5p, hsa-let-7i-5p, hsa-miR-1-3p, hsa-miR-101-3p, hsa-miR-10a-5p, hsa-miR-10b-5p, hsa-miR-1199-3p, hsa-miR-122-5p, hsa-miR-1233-5p, hsa-miR-1273h-5p, hsa-miR-1285-3p, hsa-miR-129-5p, hsa-miR-1303, hsa-miR-137-3p, hsa-miR-149-3p, hsa-miR-1537-3p, hsa-miR-155-5p, hsa-miR-15b-5p, hsa-miR-16-5p,
hsa-miR-17-5p, hsa-miR-182-5p, hsa-miR-1827, hsa-miR-1908-3p, hsa-miR-1910-3p, hsa-miR-196a-3p, hsa-miR-200c-5p, hsa-miR-203b-3p, hsa-miR-205-5p, hsa-miR-218-5p, hsa-miR-24-3p, hsa-miR-25-3p, hsa-miR-26b-5p, hsa-miR-29a-3p, hsa-miR-29b-3p, hsa-miR-29c-3p, hsa-miR-30b-3p, hsa-miR-30c-1-3p, hsa-miR-30c-2-3p, hsa-miR-3122, hsa-miR-3140-5p, hsa-miR-3187-5p, hsa-miR-3189-3p, hsa-miR-3190-5p, hsa-miR-32-5p,
hsa-miR-335-3p, hsa-miR-339-5p, hsa-miR-33a-5p, hsa-miR-3612, hsa-miR-3614-3p, hsa-miR-3614-5p, hsa-miR-363-3p, hsa-miR-3667-5p, hsa-miR-367-3p, hsa-miR-3680-3p, hsa-miR-3689a-3p, hsa-miR-3689b-3p, hsa-miR-3689c, hsa-miR-374b-5p, hsa-miR-383-5p, hsa-miR-3913-5p, hsa-miR-3926, hsa-miR-3927-3p, hsa-miR-3929, hsa-miR-3945, hsa-miR-423-3p, hsa-miR-4253, hsa-miR-4327, hsa-miR-4421, hsa-miR-4424,
hsa-miR-4446-5p, hsa-miR-4451, hsa-miR-4458, hsa-miR-4478, hsa-miR-4500, hsa-miR-450a-1-3p, hsa-miR-450b-5p, hsa-miR-4510, hsa-miR-451b, hsa-miR-4537, hsa-miR-4539, hsa-miR-455-3p, hsa-miR-4649-3p, hsa-miR-4655-5p, hsa-miR-4695-5p, hsa-miR-4696, hsa-miR-4724-5p, hsa-miR-4725-5p, hsa-miR-4728-5p, hsa-miR-4729, hsa-miR-4736, hsa-miR-4755-5p, hsa-miR-4766-5p, hsa-miR-4793-3p, hsa-miR-484,
hsa-miR-485-5p, hsa-miR-5006-3p, hsa-miR-507, hsa-miR-508-5p, hsa-miR-5189-5p, hsa-miR-526b-5p, hsa-miR-539-5p, hsa-miR-548c-3p, hsa-miR-548s, hsa-miR-550a-3p, hsa-miR-557, hsa-miR-5584-3p, hsa-miR-5682, hsa-miR-5694, hsa-miR-5699-3p, hsa-miR-580-3p, hsa-miR-582-5p, hsa-miR-612, hsa-miR-6127, hsa-miR-6129, hsa-miR-6130, hsa-miR-6133, hsa-miR-635, hsa-miR-646, hsa-miR-6499-3p,
hsa-miR-650, hsa-miR-6500-3p, hsa-miR-6501-3p, hsa-miR-6511a-5p, hsa-miR-6512-3p, hsa-miR-6513-5p, hsa-miR-6516-5p, hsa-miR-655-5p, hsa-miR-661, hsa-miR-665, hsa-miR-6720-5p, hsa-miR-6760-5p, hsa-miR-6771-3p, hsa-miR-6774-5p, hsa-miR-6777-5p, hsa-miR-6778-5p, hsa-miR-6779-5p, hsa-miR-6780a-5p, hsa-miR-6785-5p, hsa-miR-6788-5p, hsa-miR-6799-5p, hsa-miR-6808-5p, hsa-miR-6825-5p, hsa-miR-6831-5p, hsa-miR-6840-3p,
hsa-miR-6849-3p, hsa-miR-6853-5p, hsa-miR-6860, hsa-miR-6862-5p, hsa-miR-6871-3p, hsa-miR-6873-5p, hsa-miR-6883-5p, hsa-miR-6884-5p, hsa-miR-6889-5p, hsa-miR-6893-5p, hsa-miR-7106-5p, hsa-miR-7160-5p, hsa-miR-766-3p, hsa-miR-769-5p, hsa-miR-7703, hsa-miR-887-5p, hsa-miR-9-5p, hsa-miR-92a-3p, hsa-miR-92b-3p, hsa-miR-939-3p, hsa-miR-940, hsa-miR-98-5p
